Organism: Mus musculus
Source: CellMarker 2.0
Tissue: Bone
Condition: normal

Marker genes (6):
- Prg3 (proteoglycan 3): single-cell sequencing (PMID 27580035)
- Il15 (interleukin 15): single-cell sequencing (PMID 27580035)
- Mpo (myeloperoxidase): single-cell sequencing (PMID 27580035)
- Prg2 (proteoglycan 2, bone marrow): single-cell sequencing (PMID 27580035)
- Epx (eosinophil peroxidase): single-cell sequencing (PMID 27580035)
- Il4 (interleukin 4): single-cell sequencing (PMID 27580035)

Cell type: Eosinophil, Bone
Cell Ontology: CL:0000771
Papers: Single-cell analysis of mixed-lineage states leading to a binary cell fate choice. Nature 2016 (PMID 27580035)
